# INSR (insulin receptor)

Organism: Homo sapiens
Source: KEA3, ARCHS4.coexp library
Content: genes co-expressed with the kinase across public RNA-seq samples

Co-expressed genes (300):
A1CF, ABCA5, ACKR3, ACOXL, ACVR2A, ADAMTS4, ADD2, ADGRF5, ADGRL4, ADNP, AEBP2, AFAP1L1, AKAP9, AKR1B15, AMER2, ANKRD10, ANKRD20A19P, ANKRD36, ANKRD40, ARF6, ARFGEF3, ARHGAP1, ARHGAP18, ARID1B, ARID2,
ARRDC3, ASB4, ASPA, ATP6V1G1P7, ATRX, BAG4, BCL10, BCL11A, BNIP2, BROX, CACNB2, CACUL1, CADPS, CALCRL, CARMIL1, CASP12, CASP2, CBR4, CDC42BPA, CEP95, CFAP69, CHDH, CHGB, CHP1, CNKSR3,
CNOT9, CPEB4, CPN2, CPNE8, CSNK1A1, CTTN, CXADR, CYP46A1, DAAM1, DCUN1D4, DENND11, DLL4, DMAC2L, DNAJC16, DNAJC3, DOCK9, DPYSL2, DYNAP, EAF1, ECSCR, EFCAB6, EFNA1, EGR1, EIF4E, EIF4EP1,
ETNK1, EXOSC6, EYA3, FAM117B, FAM171B, FAM234B, FAM76A, FGF12, FKBP9, FLT1, FNIP1, FRMD4B, GAN, GCG, GCNT4, GIPR, GJA5, GLRA3, GOLIM4, GPLD1, GPR4, GSTO2, HCAR1, HNF4A, HNRNPH1,
HSD17B2, HSD3BP5, HTRA4, IAH1, ICA1, INO80C, INO80D, INTU, IQCF3, IRF2BP2, ITM2A, ITPRIPL2, KCNC4, KCNK3, KCNV1, KIAA1217, KIDINS220, KMT2C, KRT17P4, KRT17P7, LCLAT1, LCOR, LHFPL5, LIMCH1, LIN7C,
LONP2, LRRC36, LSM12, LYSMD1, MAP1B, MAP3K13, MAPK1IP1L, MARCHF6, MCOLN3, MDM4, MECOM, MGA, MGST2, MIER1, MMS22L, MORF4L1, MPV17L, MRLN, MRPS33P2, MTF2, MTPAP, MTUS1, MYCT1, MYT1L, N4BP2L2,
NAA20, NBEA, NECTIN4, NF1, NFIA, NFIB, NHSL1, NOTCH4, NPAP1, NR5A2, NUDT19, NUDT3, NXNL2, OCLN, PAFAH1B2, PALS2, PAN3, PCMTD1, PCMTD2, PCSK2, PDS5B, PER2, PGGT1B, PHKG1, PLEKHA5,
PLIN5, PNPO, POGLUT1, POGZ, PON2, PPM1H, PPP1CB, PPP1R9A, PPP6R3, PRELID3B, PREX2, PRND, PRXL2A, PRXL2C, PTBP2, PTEN, PTGR2, PTPRB, R3HDM2, RAB21, RAB3D, RAD52, RANBP17, RBM6, REEP3,
RGPD5, RICTOR, RIN2, RNF152, RNF217, RNF222, RO60, RPL34P6, RUNX1T1, SACK1F, SAMD12, SAR1A, SAR1B, SAT1, SBNO1, SCG5, SEC22B, SERPINA10, SHPRH, SKIL, SLC12A2, SLC16A12, SLC30A2, SLC30A7, SLC35A3,
SLC38A4, SLC39A10, SLC39A11, SLC39A9, SLX4IP, SMAD2, SMARCA2, SNX27, SOX11, SOX4, SOX7, SPATA6L, SPINK8, SRGAP2B, SRGAP2C, SRPRB, SRSF6, STC1, STRN3, SUGT1, SYNJ2BP, SYT14, TAS2R12P, TBC1D12, TBC1D24,
TBL1XR1, TCF23, TCF4, THAP5, THRAP3, THSD1, THUMPD1, TIAL1, TIGD1, TLK1, TM4SF4, TMED4, TMEM209, TMEM233, TMEM236, TMEM33, TMEM41B, TNRC6B, TOB1, TOR1AIP2, TP53BP1, TRA2A, TRAPPC2, TRMT9B, TSC1,
TSPYL1, TTR, TULP4, UBA6, UBE4A, USP31, VSIG10, WNK3, XRRA1, ZBTB20, ZBTB37, ZDHHC15, ZDHHC2, ZFX, ZKSCAN1, ZNF284, ZNF286A, ZNF286B, ZNF557, ZNF562, ZNF570, ZNF587, ZNF662, ZNF814, ZNG1A
